Organism: Danio rerio
Source: Gene Ontology annotations
Aspect: biological process
Evidence codes: IBA biological aspect of ancestor; IDA direct assay; IEA electronic annotation

Genes annotated directly (1):
- scn8aa (sodium channel, voltage gated, type VIII, alpha subunit a): acts upstream of or within, IDA PMID:17623064

Genes annotated directly: involved in, IEA (42):
- slc9a6a (solute carrier family 9 member A6a)
- slc34a1a (solute carrier family 34 member 1a)
- slc13a5b (solute carrier family 13 member 5b)
- slc41a1 (solute carrier family 41 member 1)
- slc13a5a (solute carrier family 13 member 5a)
- slc4a10a (solute carrier family 4 member 10a)
- cacna1fa (calcium voltage-gated channel subunit alpha1 Fa)
- slc13a4 (solute carrier family 13 member 4)
- slc20a1a (solute carrier family 20 member 1a)
- slc8a2a (solute carrier family 8 member 2a)
- slc60a2b (solute carrier family 60 member 2b)
- slc34a1b (solute carrier family 34 member 1b)
- slc38a2 (solute carrier family 38 member 2)
- slc9a1a (solute carrier family 9 member A1a)
- slc5a9 (solute carrier family 5 member 9)
- slc4a7 (solute carrier family 4 member 7)
- cnnm4b (cyclin and CBS domain divalent metal cation transport mediator 4b)
- slc5a10 (solute carrier family 5 member 10)
- pkd2l1 (polycystic kidney disease 2-like 1)
- slc9a7 (solute carrier family 9 member 7)
- slc5a8l (solute carrier family 5 member 8, like)
- slc4a8 (solute carrier family 4 member 8)
- slc4a4a (solute carrier family 4 member 4a)
- slc17a6b (solute carrier family 17 member 6b)
- scn1lab (sodium channel, voltage-gated, type I like, alpha b)
- slc13a1 (solute carrier family 13 member 1)
- slc4a4b (solute carrier family 4 member 4b)
- slc34a2b (solute carrier family 34 member 2b)
- slc17a8 (solute carrier family 17 member 8)
- tpcn1 (two pore segment channel 1)
- slc5a12 (solute carrier family 5 member 12)
- slc20a1b (solute carrier family 20 member 1b)
- nalcn (sodium leak channel, non-selective)
- slc4a10b (solute carrier family 4 member 10b)
- slc17a6a (solute carrier family 17 member 6a)
- slc24a3 (solute carrier family 24 member 3)
- slc24a2b (solute carrier family 24 member 2b)
- slc24a4a (solute carrier family 24 member 4a)
- pkd2 (polycystic kidney disease 2)
- slc9a2 (solute carrier family 9 member 2)
- slc24a4b (solute carrier family 24 member 4b)
- slc24a1 (solute carrier family 24 member 1)

Genes annotated directly: involved in, IBA (36):
asic1a, asic1b, asic1c, asic2, asic4a, asic4b, hcn2b, hcn3, hcn4, hcn4l, scn12aa, scn4aa, scn4ab, scn8ab, si:ch211-117c9.5, si:ch211-132b12.2, si:ch211-132b12.3, si:ch211-132b12.6, si:ch211-283g2.1, slc12a1, slc12a10.2, slc12a10.3, slc12a2, slc12a3, slc6a14,
slc6a15, slc6a17, slc6a19a.2, slc6a1a, slc6a2, slc6a22.1, slc6a6a, slc6a8, slc8a2b, slc8a3, zgc:158427

Further genes annotated to more specific terms (3):
atp1a3a, atp1b2a, ca2

GO term: sodium ion transmembrane transport
A process in which a sodium ion is transported from one side of a membrane to the other by means of some agent such as a transporter or pore.
Identifier: GO:0035725
Synonyms: sodium ion membrane transport
Parent terms: is a sodium ion transport; is a monoatomic cation transmembrane transport
Child terms with annotated genes: sodium ion export across plasma membrane (2); sodium ion import across plasma membrane (1)
